Organism: Homo sapiens
Source: DSigDB
Evidence: approved drug, PubChem bioassay activity

Targets (136):
- SRC (SRC proto-oncogene, non-receptor tyrosine kinase): Kd 0.00021 uM; IC50 0.0005 uM
- EGFR (epidermal growth factor receptor): Kd 0.079 uM; Kd 0.11 uM; Kd 0.12 uM; Kd 0.13 uM
- CDC42BPB (CDC42 binding protein kinase beta): Kd 2.1 uM
- MAP2K2 (mitogen-activated protein kinase kinase 2): Kd 1.4 uM; IC50 1.7 uM
- TNK2 (tyrosine kinase non receptor 2): Kd 0.0056 uM
- FGR (FGR proto-oncogene, Src family tyrosine kinase): Kd 0.0005 uM
- TGFBR2 (transforming growth factor beta receptor 2): Kd 2.9 uM
- MAP3K19 (mitogen-activated protein kinase kinase kinase 19): Kd 0.079 uM
- PPARG (peroxisome proliferator activated receptor gamma)
- CDC42BPG (CDC42 binding protein kinase gamma): Kd 1.2 uM
- MAP3K7 (mitogen-activated protein kinase kinase kinase 7): Kd 3.7 uM
- MYT1 (myelin transcription factor 1): IC50 0.063 uM
- TNNI3K (TNNI3 interacting kinase): Kd 0.011 uM
- BCR (BCR activator of RhoGEF and GTPase): IC50 0.001 uM
- RIPK2 (receptor interacting serine/threonine kinase 2): Kd 0.031 uM
- PDGFRB (platelet derived growth factor receptor beta): Kd 0.00063 uM; IC50 0.028 uM
- MAP3K2 (mitogen-activated protein kinase kinase kinase 2): Kd 0.14 uM
- SIK1 (salt inducible kinase 1): Kd 0.0039 uM
- ACVR2B (activin A receptor type 2B): Kd 0.57 uM
- STK26 (serine/threonine kinase 26): Kd 1.9 uM
- FYN (FYN proto-oncogene, Src family tyrosine kinase): IC50 0.0002 uM; Kd 0.00079 uM
- MAP4K3 (mitogen-activated protein kinase kinase kinase kinase 3): Kd 0.64 uM
- PPARD (peroxisome proliferator activated receptor delta): Potency 0.473 uM
- FLT1 (fms related receptor tyrosine kinase 1): Kd 5.0 uM
- ACVR2A (activin A receptor type 2A): Kd 0.21 uM
- STK35 (serine/threonine kinase 35): Kd 0.77 uM
- LIMK2 (LIM domain kinase 2): Kd 0.086 uM
- YES1 (YES proto-oncogene 1, Src family tyrosine kinase): Kd 0.0003 uM; IC50 0.0005 uM; IC50 0.001 uM; Potency 0.0024 uM
- EPHA3 (EPH receptor A3): Kd 9.3e-05 uM
- CSK (C-terminal Src kinase): Kd 0.001 uM
- EPHA1 (EPH receptor A1): Kd 0.0041 uM
- TYK2 (tyrosine kinase 2): Kd 0.11 uM; Kd 1.8 uM
- NLK (nemo like kinase): Kd 0.26 uM
- MAPK14 (mitogen-activated protein kinase 14): Kd 0.027 uM; IC50 0.1 uM; Kd 0.495 uM
- RAF1 (Raf-1 proto-oncogene, serine/threonine kinase): Kd 0.57 uM
- FGFR3 (fibroblast growth factor receptor 3): Kd 3.9 uM
- NR0B1 (nuclear receptor subfamily 0 group B member 1)
- EPHA4 (EPH receptor A4): Kd 0.0012 uM
- FRK (fyn related Src family tyrosine kinase): Kd 0.00031 uM
- MAPK13 (mitogen-activated protein kinase 13): IC50 0.1 uM
- STK4 (serine/threonine kinase 4): Kd 3.8 uM
- SRMS (src-related kinase lacking C-terminal regulatory tyrosine and N-terminal myristylation sites): Kd 0.013 uM
- ERBB4 (erb-b2 receptor tyrosine kinase 4): Kd 0.055 uM
- EPHB2 (EPH receptor B2): Kd 0.00039 uM
- ACVRL1 (activin A receptor like type 1): Kd 0.46 uM
- AR (androgen receptor): Ratio Potency (uM) 10.6822 uM; Potency 11.9856 uM; Potency 26.6032 uM
- EIF2AK4 (eukaryotic translation initiation factor 2 alpha kinase 4): Kd 1.6 uM
- AHR (aryl hydrocarbon receptor): Potency 1.1883 uM
- NEK2 (NIMA related kinase 2): Kd 6.5 uM
- BLK (BLK proto-oncogene, Src family tyrosine kinase): Kd 0.00021 uM
- MAP4K5 (mitogen-activated protein kinase kinase kinase kinase 5): Kd 0.045 uM
- TAOK3 (TAO kinase 3): Kd 2.3 uM
- MAP4K1 (mitogen-activated protein kinase kinase kinase kinase 1): Kd 0.98 uM
- STK36 (serine/threonine kinase 36): Kd 0.21 uM
- DMPK (DM1 protein kinase): Kd 1.3 uM
- TDP1 (tyrosyl-DNA phosphodiesterase 1): Potency 2.1136 uM; Potency 2.3715 uM; Potency 2.8184 uM; Potency 3.9811 uM
- MAP4K2 (mitogen-activated protein kinase kinase kinase kinase 2): Kd 1.3 uM
- MAP3K4 (mitogen-activated protein kinase kinase kinase 4): Kd 0.31 uM
- ACVR1 (activin A receptor type 1): Kd 0.62 uM
- KIT (KIT proto-oncogene, receptor tyrosine kinase): Kd 0.00057 uM; Kd 0.00062 uM; Kd 0.00066 uM; Kd 0.00068 uM
- JAK3 (Janus kinase 3): Kd 0.64 uM
- WEE1 (WEE1 G2 checkpoint kinase): Kd 7.0 uM
- TNIK (TRAF2 and NCK interacting kinase): Kd 2.0 uM
- TEC (tec protein tyrosine kinase): Kd 0.013 uM
- LYN (LYN proto-oncogene, Src family tyrosine kinase): Kd 0.00057 uM
- FLT3 (fms related receptor tyrosine kinase 3): Kd 3.2 uM; Kd 4.8 uM; Kd 7.0 uM; Kd 8.1 uM
- COQ8A (coenzyme Q8A): Kd 0.19 uM
- KDR (kinase insert domain receptor): Kd 2.9 uM
- TAOK2 (TAO kinase 2): Kd 5.4 uM
- PKMYT1 (protein kinase, membrane associated tyrosine/threonine 1): Kd 0.13 uM
- AURKA (aurora kinase A): Kd 9.3 uM
- FGFR1 (fibroblast growth factor receptor 1): IC50 0.88 uM; Kd 3.7 uM
- VRK2 (VRK serine/threonine kinase 2): Kd 3.2 uM
- EPHA6 (EPH receptor A6): Kd 2.1 uM
- LCK (LCK proto-oncogene, Src family tyrosine kinase): Kd 0.0002 uM; IC50 0.0004 uM
- STK10 (serine/threonine kinase 10): Kd 1.2 uM
- BMPR1A (bone morphogenetic protein receptor type 1A): Kd 7.0 uM
- MAP4K4 (mitogen-activated protein kinase kinase kinase kinase 4): Kd 3.1 uM
- SYK (spleen associated tyrosine kinase): Kd 2.9 uM
- ERBB3 (erb-b2 receptor tyrosine kinase 3): Kd 0.018 uM
- PTK6 (protein tyrosine kinase 6): Kd 0.0078 uM
- TXK (TXK tyrosine kinase): Kd 0.0021 uM
- ACVR1B (activin A receptor type 1B): Kd 0.33 uM
- PRNP (prion protein (Kanno blood group))
- MAP3K3 (mitogen-activated protein kinase kinase kinase 3): Kd 0.28 uM
- FGFR2 (fibroblast growth factor receptor 2): Kd 1.4 uM
- MAP3K20 (mitogen-activated protein kinase kinase kinase 20): Kd 0.045 uM
- SIK2 (salt inducible kinase 2): Kd 0.0064 uM
- MAP3K13 (mitogen-activated protein kinase kinase kinase 13): Kd 5.3 uM
- NR3C1 (nuclear receptor subfamily 3 group C member 1)
- WEE2 (WEE2 oocyte meiosis inhibiting kinase): Kd 0.2 uM
- EPHB1 (EPH receptor B1): Kd 0.00045 uM
- NEK11 (NIMA related kinase 11): Kd 0.47 uM
- MAPK11 (mitogen-activated protein kinase 11): IC50 0.1 uM; Kd 0.41 uM
- BMX (BMX non-receptor tyrosine kinase): Kd 0.0014 uM
- SIK3 (SIK family kinase 3): Kd 0.028 uM
- MAP2K1 (mitogen-activated protein kinase kinase 1): Kd 1.0 uM; IC50 1.7 uM
- CYP3A4 (cytochrome P450 family 3 subfamily A member 4)
- CYP19A1 (cytochrome P450 family 19 subfamily A member 1): Potency 1.3333 uM
- LIMK1 (LIM domain kinase 1): Kd 0.57 uM
- MYLK2 (myosin light chain kinase 2): Kd 3.5 uM
- DDR2 (discoidin domain receptor tyrosine kinase 2): Kd 0.0032 uM; IC50 0.0117 uM
- HCK (HCK proto-oncogene, Src family tyrosine kinase): Kd 0.00035 uM
- TESK1 (testis associated actin remodelling kinase 1): Kd 0.033 uM
- MINK1 (misshapen like kinase 1): Kd 0.43 uM
- STK25 (serine/threonine kinase 25): Kd 3.4 uM
- MAP2K5 (mitogen-activated protein kinase kinase 5): Kd 0.0033 uM
- MAPK12 (mitogen-activated protein kinase 12): IC50 0.1 uM
- RET (ret proto-oncogene): Kd 0.39 uM; Kd 0.73 uM; Kd 3.2 uM
- SBK1 (SH3 domain binding kinase 1): Kd 1.2 uM
- EPHB4 (EPH receptor B4): Kd 0.00034 uM
- EPHA5 (EPH receptor A5): Kd 0.00024 uM
- GAK (cyclin G associated kinase): Kd 0.0026 uM
- TGFBR1 (transforming growth factor beta receptor 1): Kd 0.23 uM
- PDGFRA (platelet derived growth factor receptor alpha): Kd 0.00047 uM
- ERBB2 (erb-b2 receptor tyrosine kinase 2): IC50 0.71 uM; Kd 1.4 uM
- CDC42BPA (CDC42 binding protein kinase alpha): Kd 2.0 uM
- GUCY1B2 (guanylate cyclase 1 soluble subunit beta 2 (pseudogene))
- CSF1R (colony stimulating factor 1 receptor): Kd 0.00058 uM; IC50 0.00501 uM; IC50 0.0074 uM
- BRAF (B-Raf proto-oncogene, serine/threonine kinase): Kd 0.5 uM; Kd 0.57 uM
- EPHA2 (EPH receptor A2): Kd 0.00085 uM
- ABL2 (ABL proto-oncogene 2, non-receptor tyrosine kinase): Kd 0.00017 uM
- NR2F2 (nuclear receptor subfamily 2 group F member 2)
- BMPR1B (bone morphogenetic protein receptor type 1B): Kd 0.053 uM
- ABL1 (ABL proto-oncogene 1, non-receptor tyrosine kinase): Kd 1.6e-05 uM; Kd 1.9e-05 uM; Kd 2.5e-05 uM; Kd 2.9e-05 uM
- GMNN (geminin DNA replication inhibitor): Potency 16.7889 uM; Potency 18.8375 uM
- SLK (STE20 like kinase): Kd 0.72 uM
- SMAD3 (SMAD family member 3): Potency 1.2589 uM
- EPHB3 (EPH receptor B3): Kd 0.0069 uM
- EPHB6 (EPH receptor B6): Kd 3.9e-05 uM
- EPHA8 (EPH receptor A8): Kd 0.00024 uM
- BTK (Bruton tyrosine kinase): Kd 0.0014 uM; IC50 0.005 uM
- CSNK1E (casein kinase 1 epsilon): Kd 1.5 uM
- ULK3 (unc-51 like kinase 3): Kd 4.6 uM
- JAK2 (Janus kinase 2): Kd 1.0 uM
- DDR1 (discoidin domain receptor tyrosine kinase 1): Kd 0.00069 uM; IC50 0.0048 uM

Compound: Dasatinib
